Organism: Homo sapiens
Source: miEAA, miRPathDB GO Biological process mature

microRNAs (99):
- hsa-miR-195-5p
- hsa-miR-31-5p
- hsa-miR-125a-5p
- hsa-miR-99a-5p
- hsa-miR-182-5p
- hsa-miR-29a-3p
- hsa-miR-26a-5p
- hsa-miR-744-5p
- hsa-miR-302a-5p
- hsa-miR-15b-5p
- hsa-miR-200b-3p
- hsa-miR-22-3p
- hsa-miR-4791
- hsa-miR-203a-3p
- hsa-miR-92a-3p
- hsa-miR-135a-5p
- hsa-miR-186-5p
- hsa-miR-133b
- hsa-miR-140-5p
- hsa-miR-19a-3p
- hsa-miR-130b-3p
- hsa-miR-4524b-5p
- hsa-miR-199a-5p
- hsa-miR-638
- hsa-miR-15a-5p
- hsa-miR-429
- hsa-miR-218-5p
- hsa-miR-3201
- hsa-miR-144-3p
- hsa-miR-214-3p
- hsa-miR-365a-3p
- hsa-miR-103a-3p
- hsa-miR-9-3p
- hsa-let-7c-5p
- hsa-miR-107
- hsa-miR-494-3p
- hsa-miR-10a-5p
- hsa-miR-100-5p
- hsa-miR-146a-5p
- hsa-miR-646
- hsa-miR-518c-3p
- hsa-miR-138-5p
- hsa-miR-181a-5p
- hsa-miR-206
- hsa-miR-148a-3p
- hsa-miR-324-3p
- hsa-miR-625-3p
- hsa-miR-124-3p
- hsa-miR-17-5p
- hsa-miR-93-5p
- hsa-miR-200a-3p
- hsa-miR-1181
- hsa-miR-424-5p
- hsa-miR-23a-3p
- hsa-miR-33a-5p
- hsa-miR-541-5p
- hsa-miR-19b-3p
- hsa-miR-6838-5p
- hsa-miR-199a-3p
- hsa-miR-10b-5p
- hsa-miR-483-3p
- hsa-miR-34a-5p
- hsa-miR-141-3p
- hsa-miR-200c-3p
- hsa-miR-30a-3p
- hsa-miR-503-5p
- hsa-let-7b-5p
- hsa-miR-582-5p
- hsa-miR-34a-3p
- hsa-miR-1-3p
- hsa-miR-4800-3p
- hsa-miR-451a
- hsa-miR-18a-5p
- hsa-miR-145-5p
- hsa-miR-130a-3p
- hsa-miR-21-5p
- hsa-miR-183-5p
- hsa-miR-196b-5p
- hsa-miR-205-5p
- hsa-miR-152-3p
- hsa-miR-9-5p
- hsa-miR-155-5p
- hsa-miR-29b-3p
- hsa-miR-126-3p
- hsa-miR-27b-3p
- hsa-miR-223-3p
- hsa-miR-16-5p
- hsa-miR-185-5p
- hsa-miR-892b
- hsa-miR-4524a-5p
- hsa-miR-125b-5p
- hsa-miR-497-5p
- hsa-miR-193b-3p
- hsa-miR-27a-3p
- hsa-miR-128-3p
- hsa-miR-101-3p
- hsa-miR-20a-5p
- hsa-miR-96-5p
- hsa-miR-26b-5p

microRNA set: phosphate-containing compound metabolic process
